HES1 (hes family bHLH transcription factor 1)
Homo sapiens, ChEA3, Enrichr query co-occurrence library

Content: the 300 genes that most often appear with the factor in gene lists submitted for enrichment analysis

Co-occurring genes (298):
EGR1, BHLHE40, FOS, JUN, DDIT4, ID1, DUSP6, ID3, CDKN1A, MYC, IER3, ID2, GADD45B, CCND1, JUNB, DUSP12, ZFP36, CCN1, ZFP36L1, KLF4, HOOK2, NCOA3, ATF3, PHLDA1, BTG2,
KLF6, SGK1, PXDN, CCN2, THBS1, NFKBIA, TXNIP, SOX4, GADD45A, IER2, TRIB1, RHOB, SMAD7, NR4A1, VEGFA, SOCS3, LRIG1, RGS2, GDF15, AURKB, SOX9, HSPB1, JAG1, DUSP5, IGFBP3,
CEBPB, CD9, DUSP4, FOSB, NDRG1, PLK2, ADM, KLF10, TIMP3, TSC22D3, CD44, HMOX1, ETS1, VIM, CEBPD, RND3, SMAD3, SERPINE1, CXCR4, SLC38A1, SDC4, NR4A2, EDN1, ZFP36L2, MAFF,
SOCS2, FOSL2, PMEPA1, BTG1, DLEC1, EMP1, FN1, DDR2, ERRFI1, ITM2C, ATP1B1, PDGFA, INSIG1, ARL4C, HBEGF, KLF2, ICAM1, CITED2, TGIF1, SPARC, ANXA1, IGFBP5, EPHA2, PRSS23, BCL6,
EPAS1, CYP1B1, ETS2, KLF5, LONP1, PMAIP1, EGR2, TPM1, KLF9, S100A10, MT2A, ARID5B, GADD45G, CLU, PTGS2, APOE, IRS2, CNTN1, TNFAIP3, IER5, TSC22D1, TGFBI, MAFB, ENC1, FHL2,
LGALS1, DHRS3, IFITM3, CXXC1, SPRY1, ADAMTS1, PPP1R15A, SERPINE2, IRF1, PLPP3, BAMBI, SPRY2, SERPINB8, ANXA2, AHNAK, SMIM29, GJA1, SLC2A3, CCL2, COL1A1, CTDSP2, PRNP, SLC2A1, NFIB, NFKBIZ,
IGFBP4, CXCL2, HTRA1, S100A6, LGALS3, FOSL1, JUND, TOB1, CSRP1, MLF2, TNFRSF12A, CSRNP1, PDLIM1, TGM2, ITGA6, POLR1G, TGFBR2, CCND2, NOTCH1, VCAN, SDC1, TINAGL1, ITGB5, SLC7A5, RRM2,
EFNB2, TM4SF1, S100A4, MARCKS, PIK3R1, LMNA, GSN, HEY1, TAGLN2, HIF1A, EFNA1, BMP4, HOOK1, ETV5, CXCL12, SULF2, NEDD9, EGR3, STAT1, TIPARP, EGFR, APP, GEM, ANXA3, CXCL10,
COL4A1, NRP1, CELSR1, AMOTL2, FANCA, TIMP1, KRT18, NR2F2, HMGA2, NFIL3, EGLN3, PFKFB3, DNPEP, CAV1, BCL2, CDK1, BCL3, PLAUR, JUP, ACTB, ABCA1, TOP2A, FLNB, CEMIP2, PTP4A3,
CHEK2, DDR1, HHAT, CSTB, FABP5P1, AKAP12, TGFB2, MAF, TCF7L2, FZD7, TRIB3, CDK6, TNC, ID4, PLAU, PRKCSH, PRDM1, PXMP2, ACTA2, TIMP2, SPRY4, ARRDC3, TNFRSF21, PTPRF, IRF2BP2,
CKB, ANGPTL4, GRN, SOX2, CA2, COL18A1, CCNA2, IGFBP7, INHBA, BAG3, BASP1, RUNX1, FSTL1, CNN3, MARCKSL1, ACTN1, S100A11, NFIA, FSCN1, LDLR, GLUL, NFE2L2, HMGB2, SIK1, ACKR3,
LIF, DSP, CDC20, MCL1, TRIB2, MEF2C, HSPA1A, FTH1, CEBPA, LITAF, EZR, HERPUD1, FOXC1, RAI14, SLC38A2, TFRC, FOXO1, ALCAM, IRS1, PLAT, SLC25A21, NR3C1, TNS3
